Organism: Homo sapiens
Source: Harmonizome dataset COMPARTMENTS Curated Protein Localization Evidence Scores
Set type: cellular component
Association: protein-cellular component associations by integrating evidence from manual literature curation
Measurement: association by literature curation

Genes (73):
- PNPLA8 (patatin like domain 8, phospholipase A2)
- IMPDH2 (inosine monophosphate dehydrogenase 2)
- HMGCR (3-hydroxy-3-methylglutaryl-CoA reductase)
- PEX16 (peroxisomal biogenesis factor 16)
- PEX14 (peroxisomal biogenesis factor 14)
- PEX13 (peroxisomal biogenesis factor 13)
- PEX10 (peroxisomal biogenesis factor 10)
- PEX19 (peroxisomal biogenesis factor 19)
- PGAM5 (PGAM family member 5, mitochondrial serine/threonine protein phosphatase)
- TTC1 (tetratricopeptide repeat domain 1)
- MAP2K2 (mitogen-activated protein kinase kinase 2)
- DHRS4 (dehydrogenase/reductase 4)
- PRDX5 (peroxiredoxin 5)
- ACOT8 (acyl-CoA thioesterase 8)
- PEX1 (peroxisomal biogenesis factor 1)
- CNOT1 (CCR4-NOT transcription complex subunit 1)
- ECI2 (enoyl-CoA delta isomerase 2)
- FAR1 (fatty acyl-CoA reductase 1)
- PEX12 (peroxisomal biogenesis factor 12)
- DAO (D-amino acid oxidase)
- SLC25A17 (solute carrier family 25 member 17)
- POMC (proopiomelanocortin)
- PEX6 (peroxisomal biogenesis factor 6)
- PEX7 (peroxisomal biogenesis factor 7)
- PEX5 (peroxisomal biogenesis factor 5)
- PEX2 (peroxisomal biogenesis factor 2)
- PEX3 (peroxisomal biogenesis factor 3)
- MAVS (mitochondrial antiviral signaling protein)
- ABCD4 (ATP binding cassette subfamily D member 4)
- RAB8B (RAB8B, member RAS oncogene family)
- AGPS (alkylglycerone phosphate synthase)
- GNPAT (glyceronephosphate O-acyltransferase)
- FIS1 (fission, mitochondrial 1)
- PEX11G (peroxisomal biogenesis factor 11 gamma)
- HSD17B4 (hydroxysteroid 17-beta dehydrogenase 4)
- ATAD1 (ATPase family AAA domain containing 1)
- PXMP4 (peroxisomal membrane protein 4)
- PEX11A (peroxisomal biogenesis factor 11 alpha)
- MPV17L (MPV17 mitochondrial inner membrane protein like)
- SLC27A2 (solute carrier family 27 member 2)
- ABCD2 (ATP binding cassette subfamily D member 2)
- ABCD3 (ATP binding cassette subfamily D member 3)
- ABCD1 (ATP binding cassette subfamily D member 1)
- PEX11B (peroxisomal biogenesis factor 11 beta)
- AGXT (alanine--glyoxylate aminotransferase)
- MLYCD (malonyl-CoA decarboxylase)
- GRHPR (glyoxylate and hydroxypyruvate reductase)
- HAO1 (hydroxyacid oxidase 1)
- CRAT (carnitine O-acetyltransferase)
- FAR2 (fatty acyl-CoA reductase 2)
- SCP2 (sterol carrier protein 2)
- PHYH (phytanoyl-CoA 2-hydroxylase)
- ACOX2 (acyl-CoA oxidase 2)
- ACOX3 (acyl-CoA oxidase 3, pristanoyl)
- AMACR (alpha-methylacyl-CoA racemase)
- HACL1 (2-hydroxyacyl-CoA lyase 1)
- BAAT (bile acid-CoA:amino acid N-acyltransferase)
- CAT (catalase)
- CROT (carnitine O-octanoyltransferase)
- PAOX (polyamine oxidase)
- PECR (peroxisomal trans-2-enoyl-CoA reductase)
- FABP1 (fatty acid binding protein 1)
- MGST1 (microsomal glutathione S-transferase 1)
- IDH1 (isocitrate dehydrogenase (NADP(+)) 1)
- ACAA1 (acetyl-CoA acyltransferase 1)
- ACOX1 (acyl-CoA oxidase 1)
- PEX5L (peroxisomal biogenesis factor 5 like)
- LONP2 (lon peptidase 2, peroxisomal)
- DECR2 (2,4-dienoyl-CoA reductase 2)
- ACSL1 (acyl-CoA synthetase long chain family member 1)
- PEX26 (peroxisomal biogenesis factor 26)
- PRDX1 (peroxiredoxin 1)
- IDE (insulin degrading enzyme)

Gene set: microbody part
Any constituent part of a microbody, a cytoplasmic organelle, spherical or oval in shape, that is bounded by a single membrane and contains oxidative enzymes, especially those utilizing hydrogen peroxide (H2O2). (Gene Ontology, GO_0044438)
